Gene set: GOBP_REGULATION_OF_RESPIRATORY_GASEOUS_EXCHANGE
Species: Homo sapiens
Database: MSigDB 2026.2.Hs, GO biological process
Description: regulation of respiratory gaseous exchange
Exact source: GO:0043576

Members (15):
ADORA1, ATP1A2, FTO, GRP, GRPR, MTG1, MTG2, NLGN2, NLGN3, NMB, NMBR, NTSR1, PASK, PHOX2B, TSHZ3
